Endothelial cell, Pancreas
Mus musculus, CellMarker 2.0

Cell Ontology: CL:0000115
Papers: Single-Cell RNA Sequencing Unveils Unique Transcriptomic Signatures of Organ-Specific Endothelial Cells. Circulation 2020 (PMID 32929989) | Ductal Ngn3-expressing progenitors contribute to adult β cell neogenesis in the pancreas. Cell stem cell 2021 (PMID 34478642) | Loss of Rnf43 Accelerates Kras-Mediated Neoplasia and Remodels the Tumor Immune Microenvironment in Pancreatic Adenocarcinoma. Gastroenterology 2022 (PMID 34973294)
Tissue: Pancreas
Condition: normal

Marker genes (5):
- Cdh5 (cadherin 5): experiment (PMID 32929989, 34973294)
- Kdr (kinase insert domain protein receptor): experiment (PMID 32929989)
- Pecam1 (platelet/endothelial cell adhesion molecule 1): experiment (PMID 34478642, 34973294)
- Pecaml: experiment (PMID 32929989)
- Sparc (secreted acidic cysteine rich glycoprotein): experiment (PMID 34973294)
